Organism: Mus musculus
Source: Enrichr library miRTarBase 2017
Set type: experimentally supported targets of a microRNA
Resource: http://mirtarbase.mbc.nctu.edu.tw/

Genes (20):
Slc25a5 Armc2 ACSM2A Prtg Usp45 Matcap1 Nav2 Nphs2 Ptpn7 Padi2 Dmbx1 Camk4 Atad2 Mc1r Coa5 Lrrc8e Coro2a Cpeb3 Xpo7 Havcr2

Set: mmu-miR-1964-5p
